Organism: Homo sapiens
Source: Enrichr library Rummagene signatures
Set type: gene sets mined from supplementary tables of open-access papers
Resource: https://rummagene.com/

Labelled down (300):
ABI3BP, ACKR4, ADA, ADGRD1, AFF1, AFF2, AHNAK2, AIMP1, ALDH1A3, ALX1, ANKRD13A, ANLN, APEX1, APOBEC3B, APOBEC3D, APOBEC3F, APOBEC3G, APOBEC3H, ARHGAP1, ARL6IP4, ARMCX1, ARNT2, ASPM, ATOH8, AXL,
B4GALT6, BDKRB1, BUB1, CA12, CACNA1A, CAPNS1, CARD6, CARM1, CASP8, CAV1, CDA, CDH10, CDH2, CDIN1, CDK11A, CDK11B, CDK15, CEMIP, CENPS, CENPS-CORT, CIRBP, CITED2, CLDN1, CLGN, CLU,
CNTN3, COLEC12, CPA4, CREB3L2, CREB5, CXCL12, CXCL5, CXCL6, CYB5R2, DCBLD2, DCLK1, DIAPH3, DLGAP5, DOK5, DRAP1, DSG2, DSP, EBF2, EBF3, EEF2KMT, EFEMP1, EFNA5, EHD3, ELFN1, ELN,
EMP1, EPB41L3, ESCO2, F3, FAM43A, FAM86B1, FAM86B2, FBN2, FGL2, FKBP2, FKBP4, FLNC, FMN1, FOXF2, FOXM1, FOXQ1, FUS, FXYD5, GABBR2, GABRA3, GALNT12, GLYR1, GNA11, GNG12, GPRC5A,
GREB1L, GREM2, H2BC13, H2BC18, HAPLN1, HEG1, HERC3, HMGA1, HMGB3, HNRNPM, HOXB5, HSPB6, ID1, ID3, IFI30, IGFBP5, IGFBP6, IK, IL13RA2, IL7R, ITGA2, KCNMA1, KCNQ5, KIF20A, KLF7,
KREMEN1, KRT33A, KRT7, KRTAP1-1, KRTAP1-3, KRTAP1-4, KRTAP1-5, KRTAP2-1, KRTAP2-2, KRTAP2-3, KRTAP2-4, L1CAM, LAMC2, LCE1B, LCE1C, LCE1E, LCE3A, LCE3B, LCE3C, LCE3D, LCE3E, LDHA, LGR4, LGR5, LOX,
LOXL2, LPXN, LRRC59, LUC7L3, MAGED2, MANSC1, MASP1, MCM8, MED1, MEDAG, MLEC, MMP1, MMP12, MMP16, MMP3, MOCOS, MT1X, MT2A, MUC1, NALF1, NCAM1, NCAPH, NDNF, NECTIN3, NFIA,
NFIB, NIBAN1, NOVA1, NRG1, NRSN2, NTNG1, OLFML1, OXTR, P3H2, PAX8, PCDH10, PCNP, PCOLCE2, PDE1C, PDGFRL, PEG10, PHB1, PIP5K1A, PLA2G4A, PLAGL1, PLCB4, PLIN2, PODXL, PPP4C, PRG4,
PRKAR1A, PRPS1, PRR11, PSMB6, PSMD11, PTGIS, PTGS1, PTX3, PXN, RAB13, RAB27B, RAB3B, RALGPS2, RARB, RBPMS, RCAN2, RGMB, RPL22L1, RPS15, RRBP1, RTF1, RTL8A, RTL8B, RTL8C, S100A11,
SBSN, SCARA3, SCIN, SDC4, SEMA3A, SERINC2, SERPINB2, SERPINE1, SERTAD2, SFRP1, SFRP2, SH2D4A, SH3BGRL3, SH3GL1, SIRPA, SKA2, SLC16A2, SLC4A4, SLC7A1, SLC7A14, SLC7A5, SLC9A7, SMAD3, SMAD6, SMNDC1,
SMURF2, SNAI1, SNRPC, SNRPD1, SPA17, SPOCK1, SPOP, SRGAP1, STC2, TCF7, TFPI2, TGFB2, TGFBI, TGFBR3, THBD, THSD4, TMSB4X, TNC, TNFRSF11B, TNFRSF21, TNIK, TNXA, TNXB, TOR1A, TP53I11,
TPX2, TRAP1, TRAPPC1, TRIM28, TRNP1, TRPC4, TSHZ2, TSLIG3B, TSR2, TWIST2, UAP1, UBR1, ULBP1, ULBP2, ULBP3, VPS25, WASF2, WBP11, WNT5A, YIPF3, YWHAE, ZFP36, ZNF462, ZNF804A, ZNF830

Set: PMC9678881-41419 2022 5410 MOESM7 ESM.xlsx-DOWN-SYMBOL
Study: PMC9678881
